# translation reinitiation

Organism: Macaca mulatta
Source: Gene Ontology annotations
Aspect: biological process
Evidence codes: IBA biological aspect of ancestor; IEA electronic annotation

A gene-specific translational control mechanism where the small ribosomal subunit remains attached to the mRNA following termination of translation, then resumes scanning on the same mRNA molecule and initiates again at a downstream start site. Reinitiation depends on de novo recruitment of the ternary complex that is required to recognize the next AUG codon.

Genes annotated directly (3):
- DENR (density regulated re-initiation and release factor): involved in, IEA; IBA
- EIF3A (eukaryotic translation initiation factor 3 subunit A): involved in, IBA
- MCTS1 (MCTS1 re-initiation and release factor): involved in, IEA; IBA

Identifier: GO:0002188
Parent terms: is a cytoplasmic translational initiation
